Yaba-like disease virus 146R protein (gene: 146R)
Homo sapiens, Enrichr library Virus-Host PPI P-HIPSTer 2020

Set type: human proteins that interact, or are predicted to interact, with a virus or viral protein
Resource: http://phipster.org/

Genes (320):
PHKG2, CLPB, TNKS2, ANKRD46, MINK1, KIDINS220, ZDHHC17, ASZ1, ASB12, RAI14, POTEM, MAPK3, NFKBIZ, TNNI3K, EGFR, PPP1R16B, AGAP2, NFKBID, UBC, A8MQB9, ANKRD63, CDK20, ANKRD30A, ACAP2, HACE1,
ASAP3, ANKRD28, NUDT12, ANKRD13B, CDK4, ASB2, NOTCH1, AKT1, ANKS1A, TUBB2B, KANK2, MYO16, BCORL1, CDKN2B, TONSL, ANKRD24, PRKCI, ANKDD1B, ANKS4B, TRPC7, ANKRD54, GRK1, TNKS, ABTB3, ANKRD20A4P,
ANKHD1, BANK1, GABPB1, PRKCD, ESPNL, ASB4, ASB15, Q5T2P9, UACA, ANKMY1, PDPK2P, ESPN, YWHAQ, ASB13, CASP8, ACAP1, ANKRD65, CSNK2A3, ANKRD52, ANKRD36C, GPANK1, YWHAG, POTEE, TUBA1A, POTEA,
TRPC6, ANKRD27, MAPK14, CDK6, INVS, ERBB4, ANKRD34A, CASP7, ANKRD34C, CDK2, PRKY, ANKRD60, AGAP3, SQSTM1, STAT1, ANKRD35, PRKCQ, ABTB1, ANKRD20A5P, ANKK1, PAK3, TRPC5, MAST1, CSNK2A1, ANKRD9,
ANKRD6, SRC, ASB11, ANKZF1, ANKRD20A8P, STK24, ANKRD26P1, NFKBIA, CDKL1, TUBB4A, YWHAZ, ANKRD26, TRANK1, GLS2, TUBB6, ASB16, USH1G, ANKRD62, CDK11A, AGAP5, ANKLE1, NFKB1, GSK3B, MIB2, ANKRD1,
FEM1C, ANKRD55, ANKRD36B, ASB6, CDKN2D, CAMTA1, ANKRD20A3P, ANKRD30BL, ANKS1B, DGKI, FEM1B, ASB9, SLF1, PSMD4, ANKRD37, EHMT1, CAMTA2, CASKIN2, OSBPL1A, POTEJ, BARD1, ANK3, CILK1, RELA, ANKRD39,
ANKRD30B, PPP1R12A, CASP3, CLIP3, GRB2, MIB1, TRPA1, SOWAHC, PRICKLE1, RBPJ, MTPN, NRARP, POTEG, ANKRD18A, Q5SRD3, PPP1R13B, ABTB2, ANKRD33, ANKRD36, POTEC, SNCAIP, ANKRD66, ANKS6, SHANK3, GABPB2,
ANKRD20A1, STK25, ERBB2, ANKRD53, ANKRD2, PPP1R12B, ANK2, POTEB, ANKLE2, CCDC87, ANKRD17, ANKS3, PRKAA1, OTC, CLIP4, EZR, POTEH, ESR1, APP, CSNK1A1, TANC1, CDKL3, ANKRD34B, ANKMY2, POTEB2,
PRKACA, KANK4, EP300, ANKRD50, PPP1R12C, ASPG, NFKB2, CDKN2A, RIPK4, ANKRD7, POTEF, ILK, ACBD6, AGAP4, TRIM28, ANKRD40, PSMD10, ASB10, ANKIB1, DGKZ, ANKRD23, TANC2, ANKRD10, ANKAR, OSTF1,
ASB18, NFKBIE, TUBB2A, PRICKLE2, SHANK1, ASB8, ANKRD44, CTTNBP2, POTEI, TRPC1, BCOR, POTED, ASB7, ANKRA2, ASB3, ANKDD1A, GRK5, ELK3, ANKRD11, ANKRD13A, TAP2, YWHAH, CDK1, AGAP1, BCL3,
MELK, DAPK1, ANKRD29, SOWAHD, RNASEL, ASB1, PRKACB, ASB5, NOTCH4, ANKRD18B, LIMS2, KANK3, ANKEF1, A8MYG8, NOTCH2, CASP4, TUBB8, FEM1A, FN1, ASB14, TEX14, MAPK1, PRKCA, TP53, ZDHHC13,
YWHAE, ANKRD16, ANKRD13C, ANKRD31, ANKRD20A2P, YWHAB, ANKFY1, ANKRD19P, TRPC4, KANK1, PPP1R27, ANKRD22, DZANK1, ANKRD61, HECTD1, PPP1CC, CASKIN1, PLK2, HSPA5, AGAP7P, ANK1, TUBB4B, PLA2G6, STAT3, EHMT2,
GLS, HSPA4, ANKRD49, LRRK1, CDK11B, ANKRD33B, GIT2, FANK1, RPL24, ACAP3, BRCA1, PAK1, PPP1R16A, MAPK6, PRPF19, NOTCH3, ANKRD42, TUBA1C, PPP1CA, PLK1
